Black beetle virus: curated Gene Ontology annotations
Source: UniProt-GOA
Evidence codes: ISS sequence or structural similarity

host cell mitochondrial outer membrane (cellular component, GO:0044193)
- Q96631 (RNA-directed RNA polymerase): located in, ISS

host cell mitochondrion (cellular component, GO:0033650)
- B2 (Protein B2): located in, ISS

5'-3' RNA polymerase activity (molecular function, GO:0034062)
- Q96631: enables, ISS
